BAG2
Homo sapiens, miEAA, miRTarBase mature

microRNAs (28):
- hsa-miR-5002-5p
- hsa-miR-3681-3p
- hsa-miR-6811-3p
- hsa-miR-5590-3p
- hsa-miR-513a-5p
- hsa-miR-216a-3p
- hsa-miR-6514-3p
- hsa-miR-130b-5p
- hsa-miR-142-5p
- hsa-miR-5006-3p
- hsa-miR-486-5p
- hsa-miR-128-3p
- hsa-miR-4755-5p
- hsa-miR-627-3p
- hsa-miR-223-3p
- hsa-miR-6507-3p
- hsa-miR-339-5p
- hsa-miR-4446-5p
- hsa-miR-27b-3p
- hsa-miR-6883-3p
- hsa-miR-27a-3p
- hsa-miR-181a-5p
- hsa-miR-214-5p
- hsa-miR-93-5p
- hsa-miR-4328
- hsa-miR-5004-3p
- hsa-miR-6847-3p
- hsa-miR-6750-3p
